# 3alpha,7alpha,12alpha-trihydroxy-5beta-cholestanoyl-CoA 24-hydroxylase activity

Organism: Canis lupus familiaris
Source: Gene Ontology annotations
Aspect: molecular function
Evidence codes: IBA biological aspect of ancestor; IEA electronic annotation

Catalysis of the reaction: (25R)-3alpha,7alpha,12alpha-trihydroxy-5beta-cholestan-26-oyl-CoA + H2O + acceptor = (24R,25R)-3alpha,7alpha,12alpha,24-tetrahydroxy-5beta-cholestan-26-oyl-CoA + reduced acceptor.

Genes annotated directly (1):
- ACOX2 (acyl-CoA oxidase 2): enables, IBA; IEA

Identifier: GO:0033791
Parent terms: is a oxidoreductase activity, acting on CH or CH2 groups
